Organism: Homo sapiens
Source: miEAA, miRPathDB GO Biological process mature

microRNAs (1):
hsa-miR-422a

microRNA set: cell redox homeostasis
